Organism: Homo sapiens
Source: miEAA, miRPathDB WikiPathways mature

microRNAs (20):
- hsa-miR-34c-5p
- hsa-miR-17-5p
- hsa-miR-125a-5p
- hsa-miR-6722-3p
- hsa-miR-1264
- hsa-miR-29a-3p
- hsa-miR-18a-5p
- hsa-miR-34b-3p
- hsa-miR-153-3p
- hsa-miR-34a-5p
- hsa-miR-15a-5p
- hsa-miR-139-5p
- hsa-miR-125b-5p
- hsa-miR-20a-5p
- hsa-miR-30c-5p
- hsa-miR-29c-3p
- hsa-miR-200a-3p
- hsa-miR-181a-5p
- hsa-miR-29b-3p
- hsa-miR-1909-3p

microRNA set: MicroRNA network associated with chronic lymphocytic leukemia
